# Gga3

Organism: Mus musculus
Source: miEAA, NPInter mature

microRNAs (5):
mmu-miR-1197-3p, mmu-miR-18a-3p, mmu-miR-1955-5p, mmu-miR-684, mmu-miR-96-5p
